Organism: Homo sapiens
Source: LncTarD

Targets, other relation (1):
- ZEB1 (zinc finger E-box binding homeobox 1): Cervical cancer, ceRNA(miR-101-3p), cell migration(-);cell invasion(-); PMID 32154165

Regulator (lncRNA or gene): SPYR4-IT1
